Organism: Homo sapiens
Source: Harmonizome dataset Pathway Commons Protein-Protein Interactions
Set type: interacting protein
Association: protein-protein associations from low-throughput or high-throughput protein-protein interaction data
Measurement: association by data aggregation

Genes (19):
CDC42 RAC2 RAC3 RHOA RHOB RHOBTB1 RHOBTB2 RHOC RHOD RHOF RHOG RHOH RHOJ RHOQ RHOT1 RHOT2 RHOU RHOV SUMO1

Gene list: SYDE2
synapse defective 1, Rho GTPase, homolog 2 (C. elegans).  (NCBI Entrez Gene Database, 84144)
Link: http://www.ncbi.nlm.nih.gov/gene/84144
